# TCEA2

Organism: Homo sapiens
Source: miEAA, NPInter mature

microRNAs (12):
- hsa-miR-452-3p
- hsa-miR-328-3p
- hsa-miR-129-5p
- hsa-miR-129-2-3p
- hsa-miR-4676-3p
- hsa-miR-323a-3p
- hsa-miR-205-3p
- hsa-miR-212-3p
- hsa-miR-216a-3p
- hsa-miR-193b-3p
- hsa-miR-193a-3p
- hsa-miR-892c-3p
